bleb assembly
Danio rerio, Gene Ontology annotations

The assembly of a bleb, a cell extension caused by localized decoupling of the cytoskeleton from the plasma membrane and characterized by rapid formation, rounded shape, and scarcity of organelles within the protrusion. Plasma membrane blebbing occurs during apoptosis and other cellular processes, including cell locomotion, cell division, and as a result of physical or chemical stresses.

Identifier: GO:0032060
Synonyms: cell blebbing; plasma membrane bleb assembly; plasma membrane blebbing
Parent terms: is a plasma membrane bounded cell projection assembly
Aspect: biological process
Evidence codes: IMP mutant phenotype

Genes annotated directly (1):
- akap12b (A-kinase anchoring protein 12b): acts upstream of or within, IMP PMID:17575056
